# The role of Nef in HIV-1 replication and disease pathogenesis

Organism: Homo sapiens
Source: Harmonizome dataset Reactome Pathways
Set type: pathway
Association: protein-pathway associations from curated pathways
Measurement: association by literature curation

Genes (28):
- AP1M1 (adaptor related protein complex 1 subunit mu 1)
- AP1G1 (adaptor related protein complex 1 subunit gamma 1)
- AP2A2 (adaptor related protein complex 2 subunit alpha 2)
- AP1M2 (adaptor related protein complex 1 subunit mu 2)
- HLA-A (major histocompatibility complex, class I, A)
- AP2A1 (adaptor related protein complex 2 subunit alpha 1)
- AP2B1 (adaptor related protein complex 2 subunit beta 1)
- DOCK2 (dedicator of cytokinesis 2)
- ATP6V1H (ATPase H+ transporting V1 subunit H)
- FYN (FYN proto-oncogene, Src family tyrosine kinase)
- AP2S1 (adaptor related protein complex 2 subunit sigma 1)
- PACS1 (phosphofurin acidic cluster sorting protein 1)
- CD247 (CD247 molecule)
- HCK (HCK proto-oncogene, Src family tyrosine kinase)
- CD8B (CD8 subunit beta)
- ELMO1 (engulfment and cell motility 1)
- AP1S3 (adaptor related protein complex 1 subunit sigma 3)
- B2M (beta-2-microglobulin)
- AP1B1 (adaptor related protein complex 1 subunit beta 1)
- LCK (LCK proto-oncogene, Src family tyrosine kinase)
- RAC1 (Rac family small GTPase 1)
- AP1S1 (adaptor related protein complex 1 subunit sigma 1)
- AP1S2 (adaptor related protein complex 1 subunit sigma 2)
- ARF1 (ARF GTPase 1)
- CD4 (CD4 molecule)
- AP2M1 (adaptor related protein complex 2 subunit mu 1)
- PAK2 (p21 (RAC1) activated kinase 2)
- CD28 (CD28 molecule)

Link: http://www.reactome.org/PathwayBrowser/#/R-HSA-164952
